Curated Gene Ontology annotations of one organism
Evidence codes: EXP inferred from experiment; IDA direct assay; IGI genetic interaction; IMP mutant phenotype; ISS sequence or structural similarity

catalytic complex (cellular component, GO:1902494)
- nagAd (Naphthalene 1,2-dioxygenase system, small oxygenase component): part of, IDA PMID:11872705
- nagAb (Naphthalene 1,2-dioxygenase/salicylate 5-hydroxylase systems, ferredoxin component): part of, IDA PMID:11872705
- nagAc (Naphthalene 1,2-dioxygenase system, large oxygenase component): part of, IDA PMID:11872705
- nagG (Salicylate 5-hydroxylase, large oxygenase component): part of, IDA PMID:11872705; part of, IGI with UniProtKB:O52380 PMID:9573207
- nagAa (Naphthalene 1,2-dioxygenase/salicylate 5-hydroxylase systems, ferredoxin--NAD(P)(+), reductase component): part of, IDA PMID:11872705
- nagH (Salicylate 5-hydroxylase, small oxygenase component): part of, IDA PMID:11872705; part of, IGI with UniProtKB:O52379 PMID:9573207

electron transport chain (biological process, GO:0022900)
- nagAb: involved in, IDA PMID:11872705
- nagAa: involved in, IDA PMID:11872705

naphthalene catabolic process (biological process, GO:1901170)
- nagAd: involved in, IGI with UniProtKB:O52382 PMID:11872705
- nagAb: involved in, IDA PMID:11872705
- nagAc: involved in, IGI with UniProtKB:O52383 PMID:11872705
- nagL (Maleylpyruvate isomerase): involved in, IDA PMID:11133965
- nagAa: involved in, IDA PMID:11872705
- nagI (Gentisate 1,2-dioxygenase): involved in, IDA PMID:11133965
- nagK (Fumarylpyruvate hydrolase): involved in, IDA PMID:11133965

salicylic acid catabolic process (biological process, GO:0046244)
- nagAb: involved in, IDA PMID:11872705; involved in, IMP PMID:9573207
- nagG: involved in, IGI with UniProtKB:O52380 PMID:11872705; involved in, IGI with UniProtKB:O52380 PMID:9573207
- nagAa: involved in, IDA PMID:9573207; involved in, IDA PMID:11872705
- nagH: involved in, IGI with UniProtKB:O52379 PMID:11872705; involved in, IGI with UniProtKB:O52379 PMID:9573207

2 iron, 2 sulfur cluster binding (molecular function, GO:0051537)
- nagAc: enables, ISS

ferredoxin-NAD+ reductase activity (molecular function, GO:0008860)
- nagAa: enables, EXP PMID:11872705

ferredoxin-NADP+ reductase activity (molecular function, GO:0004324)
- nagAa: enables, EXP PMID:11872705

fumarylpyruvate hydrolase activity (molecular function, GO:0034545)
- nagK: enables, IDA PMID:11133965

gentisate 1,2-dioxygenase activity (molecular function, GO:0047922)
- nagI: enables, IDA PMID:11133965

hydrolase activity, acting on carbon-carbon bonds, in ketonic substances (molecular function, GO:0016823)
- nagK: enables, IDA PMID:11133965

iron ion binding (molecular function, GO:0005506)
- nagAc: enables, ISS

maleylpyruvate isomerase activity (molecular function, GO:0050077)
- nagL: enables, IDA PMID:11133965

naphthalene 1,2-dioxygenase activity (molecular function, GO:0018625)
- nagAd: contributes to, IGI with UniProtKB:O52382 PMID:11872705
- nagAb: contributes to, IDA PMID:11872705
- nagAc: contributes to, IGI with UniProtKB:O52383 PMID:11872705
- nagAa: contributes to, IDA PMID:11872705

salicylate 5-hydroxylase (NADH) activity (molecular function, GO:0034785)
- nagAb: contributes to, IDA PMID:11872705; contributes to, IMP PMID:9573207
- nagG: contributes to, IGI with UniProtKB:O52380 PMID:9573207; contributes to, IGI with UniProtKB:O52380 PMID:11872705
- nagAa: contributes to, IDA PMID:11872705
- nagH: contributes to, IGI with UniProtKB:O52379 PMID:9573207; contributes to, IGI with UniProtKB:O52379 PMID:11872705

Organism: Ralstonia sp.
